# regulation of neuron apoptotic process

Organism: Homo sapiens
Source: Harmonizome dataset GO Biological Process Annotations 2015
Set type: biological process

Any process that modulates the occurrence or rate of cell death by apoptotic process in neurons. (Gene Ontology, GO_0043523)

Genes (186):
GABRB3, AARS1, NF1, GATA3, UBE2M, HMOX1, TGFB3, FGFR3, NR4A2, TP63, UBE2V2, MT3, KCNIP3, WFS1, DNAJC5, GCLM, EGR1, UNC5B, AMBRA1, TP73, PRKN, DRAXIN, JAK2, KDM2B, KRAS,
STAMBP, CHL1, TP53, AGAP2, CEBPB, MSH2, GABRA5, KIF14, SNCB, TFAP2D, ATF4, PRKCI, DDIT3, SNCA, EGLN3, PPARGC1A, HSP90AB1, BCL2L11, LIG4, MCL1, SYNGAP1, NRAS, FOXO3, MAP3K11, TNFRSF1A,
TOX3, ILK, ROCK1, CCL3, SOD2, AGRN, C5AR1, XRCC2, BAX, MAP2K7, NRP1, NTRK1, NSMF, GFRAL, OXR1, XRCC4, BIRC8, NCF2, CDC42, PPT1, ERBB3, LRP1, TYRO3, SIX4, PTK2B,
TNF, BRAF, BDNF, DLX1, CASP9, ASCL1, MEF2C, FBXW7, STAR, GRIN1, PRDX2, FYN, CACNA1A, CPEB4, GRID2, NAIP, PINK1, PAK3, SOD1, CITED1, ADAM8, GPX1, BTG2, ADNP, NRBP2,
FASLG, SIX1, AXL, NLRC4, NTF3, PARK7, CCL2, CDC34, F2R, EGLN2, NQO1, MUSK, ALKBH1, CASP3, GCLC, GABRB2, TFAP2A, TGFB2, CDK5, HTT, RAPSN, CASP2, SIGMAR1, FGF8, HIPK2,
FAIM2, CDK5R1, NR3C1, ITGA1, FOXB1, GPRASP3, CNTFR, ANGPT1, AGT, ITSN1, CRLF1, BCL2L1, MDK, TFAP2B, PMAIP1, NGF, BCL2, TRIM2, HIF1A, CORO1A, NDNF, POU4F1, SCT, NTF4, ISL1,
NES, GDF5, EPHA7, CNTF, CLN3, ZPR1, NEFL, BARHL1, G6PD, GPI, GDNF, NR4A3, LGMN, PIK3CA, NONO, CLCF1, GRIK2, ATM, GRM4, PRKCG, MAP2K4, AKT1S1, SRPK2, SET, NTRK2,
APOE, GRIK5, MECP2, HRAS, RASA1, JUN, PCSK9, ATP7A, STXBP1, NAE1, PSEN1

Link: http://amigo.geneontology.org/amigo/term/GO:0043523
